# TCEAL8

Organism: Homo sapiens
Source: Harmonizome dataset Pathway Commons Protein-Protein Interactions
Set type: interacting protein
Association: protein-protein associations from low-throughput or high-throughput protein-protein interaction data
Measurement: association by data aggregation

transcription elongation factor A (SII)-like 8. This gene encodes a member of the transcription elongation factor A (SII)-like (TCEAL) gene family. Members of this family contain TFA domains and may function as nuclear phosphoproteins that modulate transcription in a promoter context-dependent manner. Multiple family members are located on the X chromosome. Alternative splicing results in multiple transcript variants encoding a single isoform. [provided by RefSeq, Jul 2008] (NCBI Entrez Gene Database, 90843)

Genes (4):
ELAVL1 GRB2 UBC APP

Link: http://www.ncbi.nlm.nih.gov/gene/90843
